Organism: Xenopus laevis
Source: Gene Ontology annotations
Aspect: biological process
Evidence codes: ISS sequence or structural similarity

Genes annotated directly (2):
- smurf1.L (SMAD specific E3 ubiquitin protein ligase 1 L homeolog): acts upstream of or within, ISS
- smurf2.S (SMAD specific E3 ubiquitin protein ligase 2 S homeolog): acts upstream of or within, ISS

GO term: lysosomal protein catabolic process
Any cellular protein catabolic process that takes place in a lysosome.
Identifier: GO:1905146
Synonyms: cellular protein breakdown in lysosome; cellular protein catabolic process in lysosome; cellular protein catabolism in lysosome; cellular protein degradation in lysosome; lysosomal protein catabolism; lysosomal protein degradation
Parent terms: is a protein catabolic process in the vacuole
